Organism: Rattus norvegicus
Source: TISSUES (Jensen lab), knowledge channel; confidence from 1 to 5
Aspect: BrendaTissueOBO

Genes annotated directly (2):
- Hck (HCK proto-oncogene, Src family tyrosine kinase): confidence 4, UniProtKB-RC
- Rab27a (RAB27A, member RAS oncogene family): confidence 4, UniProtKB-RC

Term: megakaryocyte
A large cell that has a lobulated nucleus, is found especially in the bone marrow, and is the source of blood platelets.
Identifier: BTO:0000843
Parent terms: is a marrow cell
